ribosomal large subunit export from nucleus
Caenorhabditis elegans, Gene Ontology annotations

The directed movement of a ribosomal large subunit from the nucleus into the cytoplasm.

Identifier: GO:0000055
Synonyms: ribosomal large subunit export from cell nucleus; ribosomal large subunit export out of nucleus; ribosomal large subunit transport from nucleus to cytoplasm; ribosomal large subunit-nucleus export
Parent terms: is a ribosomal subunit export from nucleus
Aspect: biological process
Evidence codes: IBA biological aspect of ancestor; IEA electronic annotation

Genes annotated directly (1):
- pro-3 (Protein SDA1 homolog): involved in, IEA; IBA

Genes annotated directly: involved in, IBA (4):
xpo-1, ran-1, T25G3.3, npp-6
